# CHRAC

Organism: Canis lupus familiaris
Source: Gene Ontology annotations
Aspect: cellular component
Evidence codes: IBA biological aspect of ancestor; IEA electronic annotation

An ISWI complex that contains an ATPase subunit of the ISWI family (SNF2H in mammals, Isw2 in S. cerevisiae), an ACF1 homolog, and additional small histone fold subunits (generally two of these, but Xenopus has only one and some additional non-conserved subunits). CHRAC plays roles in the regulation of RNA polymerase II transcription and in DNA replication and repair.

Genes annotated directly (3):
- BAZ1A (bromodomain adjacent to zinc finger domain 1A): part of, IEA
- CHRAC1 (chromatin accessibility complex subunit 1): part of, IBA; IEA
- POLE3 (DNA polymerase epsilon 3, accessory subunit): part of, IEA

Identifier: GO:0008623
Synonyms: chromatin accessibility complex
Parent terms: is a ISWI-type complex
